Organism: Homo sapiens
Source: ChEA3, ARCHS4 co-expression library
Content: the 300 genes whose expression follows the factor's most closely across public RNA-seq samples

Co-expressed genes (300):
TMEM107, U2AF2, CSKMT, UST, UBAP2, PHB2, BLTP2, MTA2, ABCB5, ZNF628, H2AC12, RNF40, GCN1, HNRNPL, PES1, PRPF19, TSSK5P, PRRC2A, NOP9, ATAD3A, EEF2, NDUFS7, MYBBP1A, INCENP, ZNF646,
RAB35, CLUH, H4C2, FBXL19, RAVER1, IRF2BP1, UBAP2L, KDM5C, MAZ, TAOK2, RCC1, EIF4G1, TRIM28, UBTF, ZNF598, WDR74, LMNB2, PPP6R1, UPF1, DHX37, MOGS, RPL23AP31, RECQL4, H2AC17, NOL6,
CENPB, LRRC59, RPTOR, TRIM53BP, NACC1, VARS1, EIF4A2, ARHGDIA, PCNX3, SBF1, SETP5, PRPF8, DDX39B, PMS2P2, H2BC6, WBP1, IRAK1, SART1, HCFC1, EIF4A1, NEURL4, SMG5, CCDC71, NOC2L, USP5,
TNFSF9, LONP1, INTS1, RABGGTB, SUPT6H, HNRNPUL1, DAZAP1, SCUBE2, SYMPK, EIF3B, GTF3C1, SCRIB, SLC4A2, LRFN4, DUS1L, NCLN, PRKCSH, THOP1, KMT2D, SZRD1, HIRA, DDB1, H2BC7, NELFB, RBMX,
ANKRD52, H2AC8, RABL6, AKT1S1, GANAB, RPL4, POLD1, CAD, SH3BP5L, USP19, SRCAP, PSMD3, GNL3, LMNB1, H3C15, H3C14, TAF1D, SENP3, SEC61A1, ERF, NUP210, ZGPAT, ALYREF, ZNF512B, PGAM5,
APH1A, PFAS, RANGAP1, H2BC15, PKD1P1, NDOR1, RPL7A, DDX54, TRAF7, PPP1R9B, CHPF2, TELO2, HPS6, TRRAP, HDGF, ANAPC2, BAG6, H3C6, H2AC19, CCDC134, MBD3, CAPN15, H3C13, ATXN7L3, PKN1,
INPPL1, ADCY3, TTLL12, BRD2, PIEZO1, SDF4, PRR12, MEPCE, ZNF768, SCAF1, PTPA, CIC, KIFC1, URB1, SEC16A, POLRMT, HUWE1, NOP14, ATP13A1, ZNF865, HASPIN, PHRF1, H2BC18, BOP1, NOP56,
FBRS, SSRP1, ZC3H7B, HES7, H3C8, SPPL2B, DVL1, SF3B3, POM121, DNAJB12, DCAF15, POLR1A, KLF16, RPL3, SRRT, GTF2H4, STK11, H3C2, SMARCD2, RBM14, HSF1, WDR81, SKIC2, CHERP, ATXN2L,
ELOCP4, IGHD1-1, IGHD1-14, IGHD1-20, IGHD1-26, IGHD1-7, IGHD1OR15-1A, IGHD1OR15-1B, IGHD2-21, IGHD4-11, IGHD4-17, IGHD4-23, IGHD4-4, IGHD4OR15-4A, IGHD4OR15-4B, IGHD5-12, IGHD5-18, IGHD5-24, IGHD5-5, IGHD5OR15-5A, IGHD5OR15-5B, IGHD6-13, IGHD6-19, IGHD6-25, IGHD6-6,
IGHD7-27, IGHVIII-22-2, TRBD1, TRDD1, TRDD2, TRDD3, NMTRS-TGA3-1, TRIM60P10Y, TMEM259, SND1, SLC25A10, XAB2, REPIN1, ZNF787, WDR82, KRTAP5-14P, ELOCP13, IGHD3OR15-3A, IGHD3OR15-3B, NCAPD2, H4C16, UBA1, WDR24, ZNF324, H2AX,
ZNF282, RPS6KA4, TAF15, IPO4, TSPY16P, LRRC45, EDC4, TSPY21P, ARHGEF2, YWHAEP2, SLC7A1, ELOCP9, MTND3P3, PIP5K1A, E2F1, EIF4H, NUP205, TEPSIN, H4C1, PKMYT1, IGHD2OR15-2A, IGHD2OR15-2B, PKM, POLE, CBX8,
CPSF7, FASTKD4, FZR1, RAI1, RTEL1, NUP188, CCAR2, KPNB1, AKT1, CDY8P, RPS2, SMCR8, SREBF2, PDCD11, CNOT3, OGFR, GATAD2A, DNM2, PYGO2, RANBP1, DIDO1, DDX11, AKAP8L, ILF3, CMTR1

Transcription factor: ZNF324B (zinc finger protein 324B)
